Organism: Homo sapiens
Source: CellMarker 2.0
Tissue: Undefined
Condition: Osteosarcoma

Marker genes (14):
- POU5F1 (POU class 5 homeobox 1): review (PMID 25940879)
- STRO-1: company (PMID ); experiment (PMID 25973030)
- ABCA5 (ATP binding cassette subfamily A member 5): review (PMID 25940879)
- ENG (endoglin): company (PMID )
- SOX2 (SRY-box transcription factor 2): review (PMID 25940879)
- CBX3 (chromobox 3): review (PMID 25940879)
- PROM1 (prominin 1): reported as CD133; review (PMID 21125672, 25940879)
- ALDH: review (PMID 21125672, 25940879)
- KIT (KIT proto-oncogene, receptor tyrosine kinase): reported as CD117; experiment (PMID 25973030)
- CD44 (CD44 molecule (IN blood group)): company (PMID )
- Nestin: company (PMID ); review (PMID 25940879)
- NGFR (nerve growth factor receptor): reported as CD271; experiment (PMID 24893164)
- NANOG (Nanog homeobox): review (PMID 25940879)
- ABCG2 (ATP binding cassette subfamily G member 2 (JR blood group)): company (PMID ); review (PMID 25940879)

Cell type: Cancer stem cell, Undefined, Osteosarcoma
Papers: Cancer stem cells: problems for therapy?. The Journal of pathology 2010 (PMID 21125672) | CD271+ osteosarcoma cells display stem-like properties. PloS one 2014 (PMID 24893164) | Nestin as a marker of cancer stem cells. Cancer science 2015 (PMID 25940879) | MiRNA profile of osteosarcoma with CD117 and stro-1 expression: miR-1247 functions as an onco-miRNA by targeting MAP3K9. International journal of clinical and experimental pathology 2015 (PMID 25973030)
